Organism: Homo sapiens
Source: Enrichr library Rummagene signatures
Set type: gene sets mined from supplementary tables of open-access papers
Resource: https://rummagene.com/

Labelled down (922):
AACS, ABCC3, ABCG4, ABHD17A, ABHD6, ABI3, ABTB3, ACACB, ACADS, ACADVL, ACHE, ACLY, ACP4, ACSL6, ADAM11, ADAM12, ADAM22, ADAM8, ADAMTSL5, ADAT2, ADAT3, ADCY3, ADCY6, ADCY7, ADGRF5,
ADGRG2, ADNP2, ADPGK, ADPRH, ADSL, AFDN, AFMID, AGAP3, AK4, AK4P3, ALDH1A1, ALDH1L1, ALDH2, ALKBH2, ALKBH7, ALS2CL, AMIGO1, AMMECR1, ANK2, ANKRD10, ANKRD23, ANP32B, ANPEP, AP1B1, AP1S1,
AP2M1, AP5S1, APBA3, APC2, APH1A, APRT, AQP1, AQP9, ARFRP1, ARHGEF10, ARHGEF12, ARHGEF39, ARID1B, ARMC6, ARMCX2, ARMCX4, ARV1, ASAP2, ASB16, ATG12, ATG2B, ATG4D, ATG5, AVPI1, BAG2,
BBS10, BCAM, BCL11A, BCL7A, BDH2, BEND3, BEST1, BEX1, BEX2, BEX3, BEX4, BHLHA15, BLCAP, BLTP3A, BMP8A, BMP8B, BRI3BP, BTG3, BUB1B-PAK6, BUB3, C2CD2L, CACNA1A, CACNA1D, CACNA2D2, CACNB1,
CAMSAP3, CAMTA2, CAP2, CARMIL3, CARS1, CASKIN2, CAVIN1, CAVIN2, CBARP, CBX7, CC2D2A, CCDC120, CCDC167, CCDC40, CCDC73, CCDC85C, CCDC86, CCDC9, CCDC92, CCHCR1, CCND1, CCND2, CD248, CD72, CDC25B,
CDC34, CDCA4, CDCA5, CDCA7L, CDCP1, CDIPT, CDK18, CDK20, CDK4, CDKL5, CELSR1, CELSR2, CENPV, CENPW, CEP112, CEP41, CEP55, CFAP20, CHAF1A, CHML, CHPF2, CHST14, CIAPIN1, CLEC2D, CLIP3,
CLPP, CLTB, CMSS1, CNN3, COG7, COL10A1, COL17A1, COL1A2, COMTD1, COPZ2, COQ10B, COQ5, CORO2B, COX6B2, CPNE2, CPSF4L, CPXM1, CRISPLD1, CRYAB, CRYBA1, CRYZ, CTBP1, CTNNBL1, CTPS1, CTTN,
CTTNBP2NL, CUEDC2, CXCL12, CYP1B1, CYP2E1, CYP7B1, DAB2, DAB2IP, DAPK1, DCAF10, DCBLD1, DCK, DCTD, DDI1, DDX11, DDX11L8, DDX12P, DDX39B, DEF6, DEF8, DENND2B, DENND2D, DENND4B, DESI1, DGUOK,
DHCR24, DHPS, DKKL1, DLG5, DMPK, DNA2, DNAAF3, DNAH1, DNAJC17, DNLZ, DNM1, DNMT3A, DNMT3B, DNPH1, DNTTIP2, DPP7, DPY30, DRC4, DTWD2, DUS3L, DUSP19, DUSP4, EBF3, EBI3, ECM1,
ECSCR, ECT2, EEF1A1, EEF1A1P5, EEF1AKMT1, EEPD1, EGFL7, EGLN1, EHD3, EID2, EID2B, EIF4B, EIF4EBP1, EIF4G1, EIPR1, ELAC2, ELOVL1, ELP6, EMCN, EME1, EPB41L3, EPCAM, EPHB2, EPOR, ERBB3,
ERCC4, ERCC6L, ERICH5, ESM1, ETV5, ETV6, EVC2, EXO5, EXOC8, EXOSC1, EXOSC7, FABP4, FAH, FAM117A, FAM120C, FAM167A, FAM185A, FAM228A, FAM43A, FAM89A, FANCA, FANCI, FASN, FASTK, FAT1,
FBXL4, FBXO22, FBXO44, FBXW10, FBXW10B, FER1L5, FGD2, FGF11, FGFR2, FGL1, FJX1, FKBP11, FKBP5, FLYWCH2, FOXD2, FOXP3, FSCN2, FSD2, FXYD4, GALNT12, GALNT6, GAS6, GDF3, GDPD1, GEMIN6,
GET4, GFER, GGCX, GLB1L, GMPPB, GNA12, GNAI1, GNAO1, GNAZ, GNB1L, GNG2, GPAT2, GPAT4, GPR18, GPR180, GPT2, GRAMD2B, GRB10, GRHL1, GRPEL1, GRSF1, GRWD1, GSDME, GSTM2, GSTT2,
GSTT2B, GTF2H3, GTF2H4, GTF2IRD1, GUCA1A, GUCA1ANB-GUCA1A, H1-0, H1-1, H1-10, HACD4, HAGHL, HARS1, HBEGF, HEBP1, HGFAC, HINT2, HIP1R, HK2, HMGN1, HNRNPA1, HNRNPA1L2, HNRNPA1L3, HNRNPDL, HOMER3, HOXA10,
HOXA6, HOXA9, HOXB6, HS3ST3B1, HSD17B12, HSP90AA1, HSP90AA4P, HSPA12B, HSPA14, HSPBP1, HSPE1, HSPH1, ICAM2, IER5, IFT122, IGDCC4, IGFBP4, IGFBP5, IGSF3, IL12RB1, IL17RC, IL18BP, IL4, ILF2, IMPDH2,
INHA, INHBA, INPPL1, IP6K1, IQCE, IRAK1BP1, IRF2BP1, ISOC1, ISY1, ISY1-RAB43, ITGB1BP1, IVNS1ABP, JAZF1, JMJD8, JOSD1, JRKL, JUP, KBTBD12, KCNAB1, KCNH2, KCNJ13, KCNN4, KCNQ1, KHDRBS3, KLHL13,
KRABD3, KRT18, LAMA4, LAMA5, LAMB2, LAPTM4B, LARGE2, LCK, LDAF1, LDHD, LEKR1, LEMD2, LEPR, LGALS4, LHFPL2, LIFR, LIMK1, LMBR1, LMNA, LMO2, LONRF3, LPAR2, LPAR5, LRIG3, LRRC49,
LRRK1, LRRN3, LTBP4, LY96, LYRM1, LYSMD4, MAGED1, MAGED2, MAGI1, MAMDC4, MANF, MAP10, MAP1B, MAP3K14, MARCHF3, MARCKSL1, MARVELD1, MARVELD2, MAST2, MATK, MATN2, MATR3, MBOAT1, MBP, MC5R,
MCF2, MCM6, MECR, METTL22, METTL3, MEX3A, MEX3D, MFSD12, MGLL, MGMT, MICAL3, MICALL2, MIF, MIF4GD, MIIP, MINK1, MLH1, MLLT11, MMP11, MMP14, MOB2, MPPED2, MRPL23, MRPS11, MRPS12,
MRPS24, MST1, MST1L, MTA1, MTAP, MUC13, MYBL2, MYH10, MYL10, MYO15A, MYO1G, NAA11, NAA30, NADSYN1, NANS, NAP1L1, NAP1L5, NAT10, NCS1, NDRG2, NDUFA1, NDUFAF5, NECAB3, NECTIN1, NECTIN4,
NEDD4, NEFH, NEMP2, NFATC2, NFIC, NHERF2, NHLRC1, NID1, NIT1, NLGN2, NME1, NMRAL1, NOLC1, NOP2, NPDC1, NPHP4, NPM1, NR2C2AP, NRAP, NRARP, NSMCE3, NSUN5, NSUN5P2, NT5DC2, NTMT1,
NTPCR, NUDCD2, NUDT14, NUDT19, NUFIP1, NUPR1, NUPR2, NUS1, NXT1, OBSL1, OGFOD3, OIP5, OMD, OSBPL1A, OTOS, OTUB2, PABPC4, PABPN1, PADI4, PAK1IP1, PAK6, PALM3, PAQR4, PARD6G, PARN,
PARP3, PARS2, PARVG, PATZ1, PBX3, PCDHB16, PCYOX1L, PCYT2, PDCD4, PDE1A, PDE8A, PDGFB, PDIA6, PDLIM2, PDLIM7, PDZD4, PEMT, PEPD, PER2, PEX11G, PFN2, PGAP3, PGAP4, PGM2, PHETA2,
PHF13, PHF19, PHLDB1, PHLDB2, PIAS3, PIGR, PIM3, PINX1, PKHD1L1, PKN3, PLA2G4C, PLA2G6, PLAG1, PLCB3, PLCXD1, PLEKHA6, PLEKHA7, PLEKHG5, PLEKHN1, PLP2, PLPBP, PLPP3, PLSCR3, PLXNA1, PLXNA3,
POGLUT2, POLB, POLE2, POLG, POLR2F, POLR2M, POLR3G, POMGNT2, POMK, POP1, PPCDC, PPFIBP2, PPIL3, PPL, PPM1G, PPP1R14C, PPP1R3E, PPP1R3F, PPP1R9A, PPP2R3C, PRAF2, PRCC, PRDX4, PRDX6, PRG2,
PRIM1, PRKAA2, PRKAG2, PRMT3, PROKR1, PRRT1, PSMA8, PSMD1, PSMG1, PSMG3, PSPH, PTCH1, PTK2, PTK7, PTMS, PTN, PTPN21, PTPN3, PTPRD, PTPRF, PTPRS, PUS7, PYCR3, PYGM, PYROXD1,
RAB11FIP5, RAB13, RAB31, RAB40A, RAB40AL, RAB40B, RAD23A, RAD54B, RAN, RANBP17, RANGAP1, RAPGEF4, RASSF7, RBP1, RCC1, RCN3, RCOR2, RECQL4, RENBP, RETSAT, RFC5, RGL1, RGS14, RHBDF1, RIBC1,
RIC3, RIDA, RILPL1, RIMS3, RIN1, RIOK1, RMDN2, RNF122, RNF126, RNF17, ROBO1, RPP38, RPS12, RPS6KA6, RPS6KC1, RRAGB, RSAD1, RTCA, RTKN, RYR1, S1PR1, SAFB, SAMD1, SAPCD2, SBNO2,
SCRN1, SCRN2, SCRN3, SDHAF3, SDSL, SEC14L1, SEC61B, SELENOM, SELENOW, SEMA6A, SERF2, SERPIND1, SERPINF1, SERPING1, SFI1, SFN, SFXN1, SFXN5, SGSH, SH2D4A, SH3GL1, SH3PXD2B, SHCBP1, SHTN1, SIGIRR,
SKIC2, SKP2, SLA2, SLC11A1, SLC12A4, SLC12A9, SLC16A2, SLC17A9, SLC1A5, SLC20A2, SLC25A13, SLC25A45, SLC26A1, SLC29A1, SLC29A2, SLC35G1, SLC38A5, SLC45A4, SLC5A6, SLC67A2, SLC6A8, SLIRP, SMAD6, SMAGP, SMCO4,
SMIM11, SMIM5, SMO, SNRNP25, SNRNP40, SNRPB, SNX16, SNX5, SPARC, SPC25, SPCS2, SPINT2, SPO11, SPOCK2, SPPL2B, SPRED3, SPTBN4, SRC, SREK1IP1, SRPK3, SRSF1, SRXN1, SSH3, SSX2IP, ST3GAL4,
ST6GALNAC2, ST6GALNAC3, ST6GALNAC4, STAB1, STAB2, STAR, STARD13, STK38L, STX11, STX2, STXBP2, SUCLA2, SUGP2, SULT2B1, SUMO3, SYDE1, SYNGAP1, SYNGR1, SYNJ2, SYT11, SYTL1, TAB1, TACSTD2, TADA2A, TAL1,
TAP2, TARDBP, TBC1D25, TBR1, TBX4, TBXA2R, TCEAL8, TENM4, TESMIN, TFB2M, TFCP2L1, TFR2, TGDS, TGFB1I1, TGM2, THAP11, THBS1, THOC7, THTPA, THUMPD1, TIE1, TIMM10B, TIMP2, TIMP3, TJP3,
TLCD1, TLCD3A, TLE2, TLE5, TMA16, TMEM101, TMEM106C, TMEM107, TMEM120A, TMEM150A, TMEM177, TMEM190, TMEM191B, TMEM191C, TMEM216, TMEM255A, TMEM256, TMEM278, TMEM53, TMEM64, TMEM81, TNK1, TNPO2, TOMM34, TOMM5,
TOP1MT, TPI1, TPRN, TRABD, TRADD, TRAPPC4, TRIP6, TRMT10C, TRMU, TRPV3, TSC22D3, TSEN34, TSNAXIP1, TST, TTC23, TTLL3, TUBA1B, TUBA4A, TXLNA, TXNL1, TXNL4A, UACA, UBA7, UBE2E2, UBQLN4,
UMPS, UNC119B, UNC45B, UPF1, USP11, USP31, UTP18, VASH2, VCPKMT, VDR, VILL, VPREB1, VTI1B, VWF, WDFY2, WDR46, WDR53, WDR55, WDR75, WRAP53, WRAP73, WWTR1, XPO5, XRCC1, YBX3,
YJU2, YJU2B, ZAN, ZBTB16, ZBTB25, ZBTB46, ZBTB5, ZCCHC12, ZCCHC18, ZCCHC3, ZDHHC1, ZFP30, ZKSCAN7, ZMYND19, ZNF18, ZNF235, ZNF512B, ZNF852, ZNHIT6, ZNRD2, ZPBP, ZPR1

Set: PMC6627005-mmc2.xlsx-BM Down 1 5-Unnamed 0
Study: PMC6627005
